Organism: Schizosaccharomyces pombe
Source: PomBase single-locus phenotype annotations

Genes whose perturbation gives this phenotype (1):
- zrt1 (high-affinity Zn(2+) transporter Zrt1): zrt1delta (deletion, reporter gene assay) PMID:29529046

Phenotype: decreased cytosolic zinc level
A cell phenotype observed in the vegetative growth phase of the life cycle in which the amount of zinc ion measured in the cytosol is lower than normal.
Identifier: FYPO:0006827
Synonyms: decreased cytosolic zinc ion level; decreased cytosolic zinc ion level during vegetative growth; decreased level of zinc ions in cytosol; decreased levels of free cytosolic zinc; reduced cytosolic zinc level
Parent terms: is a decreased cellular zinc level; is a decreased level of substance in cytosol
